KRT8
Homo sapiens, miEAA, miRTarBase mature

microRNAs (40):
hsa-miR-4520-2-3p, hsa-miR-486-3p, hsa-miR-6779-5p, hsa-miR-26b-5p, hsa-miR-3689b-3p, hsa-miR-7160-5p, hsa-miR-655-5p, hsa-miR-6785-5p, hsa-miR-7150, hsa-miR-4535, hsa-miR-7106-5p, hsa-miR-375-3p, hsa-miR-6883-5p, hsa-miR-6799-5p, hsa-miR-4529-3p, hsa-miR-30b-3p, hsa-miR-3192-5p, hsa-miR-7850-5p, hsa-miR-6780a-5p, hsa-miR-6738-5p, hsa-miR-4776-5p, hsa-miR-4779, hsa-miR-6086, hsa-miR-7162-3p, hsa-miR-3689c,
hsa-miR-3689a-3p, hsa-miR-329-5p, hsa-miR-3929, hsa-miR-3619-3p, hsa-miR-4728-5p, hsa-miR-4722-5p, hsa-miR-1914-3p, hsa-miR-5194, hsa-miR-149-3p, hsa-miR-377-5p, hsa-miR-885-3p, hsa-miR-1273h-5p, hsa-miR-5787, hsa-miR-4478, hsa-miR-4505
